Organism: Mus musculus
Source: miEAA, GO Annotations indirect mature

microRNAs (22):
- mmu-miR-181a-5p
- mmu-miR-3069-3p
- mmu-miR-3100-5p
- mmu-miR-3057-3p
- mmu-miR-3112-5p
- mmu-miR-298-5p
- mmu-miR-425-5p
- mmu-miR-3090-3p
- mmu-miR-3095-3p
- mmu-miR-5113
- mmu-miR-1199-5p
- mmu-miR-10a-5p
- mmu-miR-450b-3p
- mmu-let-7b-5p
- mmu-miR-10b-5p
- mmu-miR-340-5p
- mmu-miR-3082-5p
- mmu-miR-149-5p
- mmu-miR-3093-3p
- mmu-miR-1953
- mmu-miR-384-3p
- mmu-miR-376b-3p

microRNA set: regulation of T cell migration (GO:2000404)
